Organism: Homo sapiens
Source: Harmonizome dataset Pathway Commons Protein-Protein Interactions
Set type: interacting protein
Association: protein-protein associations from low-throughput or high-throughput protein-protein interaction data
Measurement: association by data aggregation

Genes (92):
- LIN7C (lin-7 cell polarity scaffold C)
- SLC25A13 (solute carrier family 25 member 13)
- MMS19 (MMS19 cytosolic iron-sulfur assembly component)
- DIS3 (DIS3 exosome endoribonuclease and 3'-5' exoribonuclease)
- PDHA1 (pyruvate dehydrogenase E1 subunit alpha 1)
- CAPZB (capping actin protein of muscle Z-line subunit beta)
- TMX3 (thioredoxin related transmembrane protein 3)
- MCM2 (minichromosome maintenance complex component 2)
- ALB (albumin)
- ARF4 (ARF GTPase 4)
- DPY30 (dpy-30 histone methyltransferase complex regulatory subunit)
- SLIRP (SRA stem-loop interacting RNA binding protein)
- SUMO2 (small ubiquitin like modifier 2)
- THNSL1 (threonine synthase like 1)
- NRF1 (nuclear respiratory factor 1)
- TIMM23 (translocase of inner mitochondrial membrane 23)
- CCNA2 (cyclin A2)
- PFAS (phosphoribosylformylglycinamidine synthase)
- CDK1 (cyclin dependent kinase 1)
- ATP5PO (ATP synthase peripheral stalk subunit OSCP)
- ABRAXAS2 (abraxas 2, BRISC complex subunit)
- NSF (N-ethylmaleimide sensitive factor, vesicle fusing ATPase)
- BAG6 (BAG cochaperone 6)
- PARK7 (Parkinsonism associated deglycase)
- BARD1 (BRCA1 associated RING domain 1)
- EXOC8 (exocyst complex component 8)
- SHMT2 (serine hydroxymethyltransferase 2)
- GNAL (G protein subunit alpha L)
- MIMS1 (mitochondrial inner membrane structural 1)
- RPN2 (ribophorin II)
- SLC25A11 (solute carrier family 25 member 11)
- CAPZA1 (capping actin protein of muscle Z-line subunit alpha 1)
- BABAM2 (BRISC and BRCA1 A complex member 2)
- UBC (ubiquitin C)
- PBDC1 (polysaccharide biosynthesis domain containing 1)
- SSR3 (signal sequence receptor subunit 3)
- PLK1 (polo like kinase 1)
- SFXN4 (sideroflexin 4)
- BAG5 (BAG cochaperone 5)
- ERP44 (endoplasmic reticulum protein 44)
- CLPX (caseinolytic mitochondrial matrix peptidase chaperone subunit X)
- COPS2 (COP9 signalosome subunit 2)
- RAD51 (RAD51 recombinase)
- MICU1 (mitochondrial calcium uptake 1)
- MRPL53 (mitochondrial ribosomal protein L53)
- GPT2 (glutamic--pyruvic transaminase 2)
- HSPA4 (heat shock protein family A (Hsp70) member 4)
- AASDHPPT (aminoadipate-semialdehyde dehydrogenase-phosphopantetheinyl transferase)
- NAE1 (NEDD8 activating enzyme E1 subunit 1)
- PRDX5 (peroxiredoxin 5)
- BABAM1 (BRISC and BRCA1 A complex member 1)
- TTC28 (tetratricopeptide repeat domain 28)
- DHRS7B (dehydrogenase/reductase 7B)
- SSU72 (SSU72 homolog, RNA polymerase II CTD phosphatase)
- TNKS (tankyrase)
- GMPS (guanosine monophosphate synthase)
- FKBP8 (FKBP prolyl isomerase 8)
- DDX39A (DExD-box helicase 39A)
- WDR48 (WD repeat domain 48)
- UIMC1 (ubiquitin interaction motif containing 1)
- VPS4B (vacuolar protein sorting 4 homolog B)
- ATG2A (autophagy related 2A)
- PHB1 (prohibitin 1)
- CAND1 (cullin associated and neddylation dissociated 1)
- NDUFA10 (NADH:ubiquinone oxidoreductase subunit A10)
- NRDC (nardilysin convertase)
- PAXIP1 (PAX interacting protein 1)
- PSMA4 (proteasome 20S subunit alpha 4)
- UBXN1 (UBX domain protein 1)
- MDC1 (mediator of DNA damage checkpoint 1)
- SUPT16H (SPT16 homolog, facilitates chromatin remodeling subunit)
- BRIP1 (BRCA1 interacting DNA helicase 1)
- NDUFA5 (NADH:ubiquinone oxidoreductase subunit A5)
- PRKAG1 (protein kinase AMP-activated non-catalytic subunit gamma 1)
- DDOST (dolichyl-diphosphooligosaccharide--protein glycosyltransferase non-catalytic subunit)
- BRCA1 (BRCA1 DNA repair associated)
- LRPPRC (leucine rich pentatricopeptide repeat containing)
- ATAD1 (ATPase family AAA domain containing 1)
- UBA3 (ubiquitin like modifier activating enzyme 3)
- RANGAP1 (Ran GTPase activating protein 1)
- F7 (coagulation factor VII)
- LRRC47 (leucine rich repeat containing 47)
- VPS4A (vacuolar protein sorting 4 homolog A)
- CPNE1 (copine 1)
- CASK (calcium/calmodulin dependent serine protein kinase)
- BRCC3 (BRCA1/BRCA2-containing complex subunit 3)
- RBBP8 (RB binding protein 8, endonuclease)
- NOP53 (NOP53 ribosome biogenesis factor)
- CUL1 (cullin 1)
- RFC4 (replication factor C subunit 4)
- UGGT2 (UDP-glucose glycoprotein glucosyltransferase 2)
- MELK (maternal embryonic leucine zipper kinase)

Set: FAM175A
family with sequence similarity 175, member A.  (NCBI Entrez Gene Database, 84142)
Link: http://www.ncbi.nlm.nih.gov/gene/84142
